# mirror movements 2

Organism: Mus musculus
Source: Alliance of Genome Resources disease annotations
Evidence codes: IEA electronic annotation

A congenital mirror movement disorder that has material basis in heterozygous mutation in the RAD51 gene on chromosome 15q15.

Associated genes (1):
- Rad51 (RAD51 recombinase): implicated via orthology, IEA based on RAD51 (Hsa)

Identifier: DOID:0070637
Synonyms: MRMV2
Parent terms: is a autosomal dominant disease; is a congenital mirror movement disorder; is a Dyskinesias
